Set: Bacteremia
Species: Homo sapiens
Database: Enrichr library DisGeNET
Set type: genes associated with a disease
Resource: https://www.disgenet.org

Genes (88):
ADRB2, AMBP, ASPG, CAT, CCL28, CCR2, CD248, CD6, CDON, CFH, CHI3L1, CISH, CRP, CSF2, CYLD, DAPK3, DEFB1, DEFB103A, DEFB103B, DEFB104A, DEFB104B, DEFB4A, DEFB4B, FCGR2A, FN1,
FOXD3, FUT2, G6PD, GALNS, GAST, IGF1R, IL10, IL12RB1, IL2, IL6, IL7, IRAK4, IS5, ITGAM, ITGB2, KAT5, LAMC2, LBP, LOC107984148, LTBR, MBL2, MFT2, MRTFA, MT-CO2, NOD2,
NOS3, NR4A2, P2RX7, PAGR1, PHB2, PLA2G4A, PLAT, PLG, PTGS2, PTPRG, PTPRVP, RAB3IL1, RAG1, RPS19, SELPLG, SET, SFTPA1, SFTPA2, SGSM3, SIL1, SIRT1, SLC9A6, SPESP1, SPP1, SUFU,
TGFB1, TIRAP, TLR2, TLR4, TLR5, TLR9, TNMD, UBAC1, UMOD, VIM, VIM2P, VTN, XRN1
